microRNA family: miR-27-3p (seed UCACAGU)
Species: Homo sapiens
Database: TargetScanHuman 8.0
Description: Members: hsa-miR-27a-3p UUCACAGUGGCUAAGUUCCGC; hsa-miR-27b-3p UUCACAGUGGCUAAGUUCUGC
Method: default predictions from seed matches in 3' UTRs; a lower score predicts stronger repression

Cumulative weighted context++ score -0.4 or lower (168):
CLPP, CDS1, YWHAQ, UMAD1, LPAR6, PHB1, UNKL, LONRF1, GALNT5, PLCL2, SLC6A1, STAB2, GFPT2, VWC2L, ZNF385D, POGLUT1, THOC1, RASAL2, RREB1, RPS6KA5, CCNC, FAM133B, NEDD4, UBE2NL, SPRY2,
CCNG1, EPB41L4A, ZBTB34, ST6GALNAC3, ONECUT2, PXN, GRIN2D, TMCC1, MFSD2A, FLRT3, KCNA4, SLC39A11, TCIM, SFXN4, GALNT7, ID3, SZRD1, PPIF, CSRP2, AFF4, ZNF268, GCC2, GPATCH2L, GPAM, EDRF1,
KATNBL1, DCUN1D4, NETO1, CCDC149, C1orf52, PLK2, FBXO10, PPP4R2, PDS5B, NDUFS4, KITLG, ING5, RBPMS2, PAIP2, TMUB1, GRB2, NABP1, LRATD2, B4GALT3, PKIA, BEX3, VSTM5, HOXB8, FOSB, REPS1,
FAM222B, NR2F2, FBXW7, RGPD6, RNF139, SLITRK1, UBE2D1, PLEKHH1, PANK1, NRP2, SEC22A, BTG2, ARF3, TNPO1, SMAD9, LETMD1, PPARG, RIPOR2, MATN3, RCAN2, GAB1, VEGFC, GNS, TMSB10, PRKX,
NCOA7, DNAAF9, LIMK1, USP46, AL021546.6, GCA, AKIRIN1, ABHD17C, ATP5MC3, SFXN2, CREBRF, PDE6D, CNN3, CPEB3, HBEGF, BLTP1, BCL3, TSLP, ROR1, TRIM23, PSPC1, INPP1, MIER3, ADORA2B, NR2F6,
UAP1, EYA4, FASTKD5, AQP11, PDK4, AL355390.1, ZBTB37, PCDH9, GOLM1, CKAP4, FAM193B, GOSR2, C6orf120, UBE2V1, NOVA1, MMD, SRP19, TXN2, CACNA2D3, YPEL3, ZNF608, CDIP1, PDIA5, FAM184A, ACTA2,
STYK1, RUNX1, SHE, MAP2K4, HOXA5, ZIC5, PRR3, VAPB, GATC, SLC16A10, SNX12, CDR2, CA10, RELN, PDE7B, ITSN2, B3GNT7, SNAP25

Score from -0.4 to -0.2 (444):
EIF5, PSMA1, ACVR1, RALGAPA2, PURA, AGPAT3, PDZK1IP1, CIPC, SGPP1, BMPR2, E2F7, VAV3, GALNT3, FOXN4, F3, EFNB2, STAC, TMEM170B, ISL1, STX16, PDGFRA, RUNX1T1, CREB1, ZNF579, OAF,
NPEPPS, SOWAHA, PELI2, HAPLN1, LYSMD3, ARX, PARD6B, PLPPR1, CPEB4, TLNRD1, NR5A2, COL21A1, ZBTB42, TTC39A, FAM217B, GATA2, ADGRD1, SNN, BICC1, BBC3, RGS17, KCNJ1, SERBP1, SP1, KBTBD8,
RS1, H3-3B, PLA2G15, NUP153, SUMO2, RPN2, RIT1, RBBP5, DIRAS1, APPBP2, DROSHA, ORC5, SUSD6, ZCCHC24, GXYLT1, SREK1, PIGA, HSPD1, RNF141, NHLH2, CFDP1, METTL21A, SLC25A25, BLOC1S5, PNRC2,
YWHAB, NRK, TEAD1, STK39, CRACDL, LYPD3, ERICH3, VAT1L, MARK1, NFKBID, CABLES2, MOSPD3, STIMATE, ENAH, LITAF, MICU3, RNF182, RGPD5, EBI3, CAPZA1, GPD2, CDH11, BRPF3, HORMAD2, CXADR,
CYSLTR2, PLEKHH2, RAD9B, NEURL1B, UQCC6, TMX1, EML1, CDK18, VAV2, NCBP3, FNDC4, ARHGEF26, FRS3, MTMR4, HNRNPF, FAM78A, ANKRD40, ADGRA3, POM121C, LPL, DCPH1, INSM2, INPP5J, NECAP2, DNAJC13,
HIC1, SLC35F3, GRIK3, PRKCB, NMB, KLF3, HAUS1, FBLN5, NXT2, TAB3, NFE2L2, ZBTB18, DUSP5, BMP2K, COMMD3-BMI1, TSC22D2, DLL4, LIN54, ST3GAL6, SH3RF1, KRAS, SLC35F1, EEPD1, MIR1915HG, SFSWAP,
RNGTT, KIF3A, PRKCD, PALM2AKAP2, HAT1, SOCS6, COLQ, H3-5, UGCG, GATA6, CACNB2, LDLR, DEPDC1B, FOXP2, NOL4, CHST1, NEURL4, TRAPPC8, MAN2A1, KPNA5, PEG10, CSRNP1, MED14, EN2, DCAF7,
LAPTM4B, EDEM3, MITF, BMI1, UBE2N, TNRC18, GLRA2, PAPSS2, CALD1, AFAP1, ST14, ARRDC4, SLC7A11, FOXO1, GLTP, BTG1, SLIT2, SLC16A13, MAP3K4, TOPBP1, CLCN3, ERG, GPR75, CD28, EFHD2,
MYH10, CDH5, NRBF2, ASB11, ARID2, HOXC6, TMEM233, ANK3, GPR135, HOXA13, STIM2, GCNT2, EFNA2, CCDC28B, EHD3, FLJ00388, SHB, GATA3, ITGA8, PRELID2, ABHD5, MTSS2, ASAH1, EPB41, FAM222A,
FCRL1, FGF14, AMD1, AK4, TRIM44, RSPO3, LARP4, TBPL1, ZHX1, UGT8, CDK5R1, RAB20, PNISR, PKIB, ZNF597, SMAD5, UBXN2A, CCM2, WSB1, TMEM123, IRF4, SLC10A7, PDHX, BEND7, VASH2,
NEUROD6, PITHD1, ATXN10, EMCN, TMEM170A, RUFY3, GMPS, PRMT8, SYNRG, INSR, MRPS14, VEGFB, TAPT1, MSL1, SH3BGRL2, YPEL2, MBTD1, ARHGAP21, PAQR7, RAPGEF2, NLN, USP51, MIER2, LPIN2, CCNK,
NRG1, IER3, HOXA10, MDM4, TMEM167A, SS18L1, BAK1, NGFR, TLK2, KSR1, PRPF19, OTX2, ZMYM4, HMGCR, RNF38, PAX9, PIP5K1B, KHSRP, CHIC1, NAV2, NRXN1, PTGER3, CTD-2140B24.4, ICOS, NKAIN1,
CASP8, AP2B1, RAP1B, CACYBP, ADAMTS10, CBLB, CBFB, SORL1, RAP2B, PDE8B, ZNF800, RPS6KB1, LBH, ABHD6, MOSMO, BRWD3, CYP39A1, PPP1CC, UBR5, AHSG, SUCO, CCNY, SIK1, LIN28B, THAP1,
ATP8B2, GK, GSPT1, H2AZ1, DYNLL2, KLHL31, UBR1, C2CD2, NUDT13, DTNA, ELL2, KCNN3, SOX11, VANGL2, ALDH4A1, RYBP, WNK3, KLHL29, RGS1, GRM5, CABP1, NPAS3, AK2, PDE3B, GORASP1,
PEDS1, TAF5L, TSC1, APEX1, SMOC2, WEE1, RELT, SEC24A, IFITM10, SMIM14, SATB2, FOXP4, PDPK1, BEND4, LPIN1, ZMAT3, TFPI, ZFP36L1, KDM3A, NHS, HOXC11, MMP16, MDFI, NREP, RNF207,
RALYL, MEPCE, HUNK, LIN7C, CCNJ, EYA1, SMURF2, PLPP3, TRPV3, UBE2F, CEP135, PDK1, RP11-122A3.2, ABCA1, DNAJC27, KDM7A, CSDC2, VGLL2, SLC35F4, HMBOX1, ENDOU, ZNF462, NFIA, RNF146, SRPK2,
RSF1, SRL, RCBTB1, POU3F2, SRSF1, HIPK2, AIDA, PAQR9, ACVR1C, STAG1, ATP6V1A, RSBN1L, NIPAL4, CNOT7, RPGRIP1L, BRSK1, KCNK2, RASSF3, WBP1L, MARCKS, GNG12, PEDS1-UBE2V1, SHC4, SRSF9, PAIP2B,
SEMA6A, B3GAT2, POU2F3, BAZ2B, C19orf81, KCNJ6, NFIB, ARB2A, PER2, TGOLN2, GSPT2, DKK2, SCN1A, FBXO33, GDF6, TOMM40L, SMPD3, RNF144A, AGFG1

Score weaker than -0.2, or not scored (809):
A1CF, AAK1, ABAT, ABCA12, ABCB9, ABHD10, ABHD13, ABL2, ACLY, ACOT11, ACSBG1, ACVR2A, ACVR2B, ADAM19, ADAMTS5, ADAMTSL1, ADAMTSL3, ADAP1, ADCY3, ADCY6, ADD1, ADD3, ADGRG6, ADGRL2, AEBP2,
AFF3, AGGF1, AGO2, AGRN, AICDA, ALDH1L2, ALG8, ALG9, AMMECR1L, AMOTL2, ANK1, ANK2, ANKFY1, ANKIB1, ANKRD12, ANKRD17, ANKS1A, ANO6, ANTXR2, AP5M1, APAF1, APBA2, APC, ARF6, ARFGEF1,
ARHGAP19-SLIT1, ARID1B, ARID5B, ARIH1, ARL4C, ARMC8, ARPP19, ASB7, ASF1A, ASH2L, ASIC1, ATAD2B, ATF2, ATF3, ATL3, ATP10B, ATP11C, ATP1A2, ATP2B1, ATPAF1, ATRN, ATRX, B4GALNT4, BACE1, BAHD1,
BBX, BCL2L13, BCL7A, BCLAF1, BCOR, BCORL1, BEND3, BHLHE41, BLTP3A, BMAL1, BMP3, BMPR1A, BNIP3L, BRSK2, BZW1, C11orf87, C14orf93, C1GALT1, C1orf21, C2CD4A, CA12, CA7, CAB39, CACNA1A, CACNG2,
CADM1, CALM3, CAMK1D, CAMK2A, CAMK2D, CAMK4, CAND1, CAPN15, CAPN7, CAPRIN2, CASC3, CASD1, CBFA2T3, CBX5, CCDC120, CCDC71, CCDC85C, CCDC92, CCN4, CCNA2, CCNT1, CCNYL1, CD2AP, CDC25B, CDC42BPB,
CDC42EP3, CDH24, CDH6, CDHR2, CDK14, CDK6, CDK8, CDON, CDR2L, CDS2, CDYL, CECR2, CELF1, CELF2, CEMIP, CEP128, CEP85L, CERS6, CHD2, CHD7, CHERP, CHKA, CHST2, CLCN5, CLSTN2,
CMTM4, CNNM2, CNOT1, CNTNAP2, COBLL1, COL11A2, COL27A1, COL5A1, COLGALT2, CPD, CPNE2, CRTC1, CSF1, CSNK1G1, CTCF, CTDSP2, CTH, CYP1B1, CYTH1, DAAM1, DAB2IP, DCAF12, DCC, DCP1A, DCP2,
DCUN1D5, DCX, DDI2, DENND11, DGKE, DGKG, DGKH, DHX37, DIDO1, DIPK1A, DLGAP3, DMRT3, DOCK11, DOT1L, DPY19L3, DTX4, DUSP16, DUSP18, DVL2, DYRK1A, DYRK3, E2F6, EBF3, ECE1, EDAR,
EDNRA, EEIG1, EGR3, EHF, EIF2S2, EIF5A2, ELAVL2, ELFN2, ELMO1, ENPEP, EPAS1, EPB41L1, EPC1, EPHB2, EPOP, EPS8, ERC2, ERI3, ERMP1, FAM120A, FAM13A, FAM168A, FAM81A, FASN, FBLN2,
FBRSL1, FBXL20, FBXO32, FBXO45, FBXO46, FBXO48, FCMR, FDX1, FEM1B, FGD6, FGF1, FIGN, FKBP14, FLRT2, FN1, FNDC3A, FOXL1, FOXN3, FOXO3, FRMD6, FRMPD3, FRYL, FSTL4, FUBP1, FUT9,
FZD3, FZD4, G6PC2, G6PC3, GABRB1, GABRB3, GABRP, GALNT1, GAREM1, GATAD2A, GFPT1, GIPC1, GJA9, GNA13, GNAQ, GNB4, GOLGA1, GOLGA6A, GOLGA6B, GOLGA6C, GOLGA6D, GOLGA6L10, GOLGA6L4, GOLGA8A, GPD1L,
GPR174, GPRIN3, GRAMD1C, GREM1, GRIN2A, GRSF1, GSE1, GSK3B, GTF2A1, GTF2I, GZF1, HAS2, HCN4, HECW2, HEG1, HGF, HIC2, HIP1, HIPK3, HIVEP2, HIVEP3, HLX, HMGB3, HMGCS1, HNF4G,
HRK, HS2ST1, HTT, HYCC1, HYCC2, HYOU1, ID4, IGF1, IGLON5, IKZF1, IKZF2, IKZF5, IL10, IL6ST, INO80, INO80D, IPMK, IRS1, ITGA1, ITGA2, ITGA5, ITGB8, ITPKC, JADE2, JAZF1,
JMJD1C, JPH1, KAT2B, KBTBD11, KCMF1, KCNA6, KCNA7, KCNC2, KCNJ3, KCNK5, KCNMB4, KCTD16, KDM4B, KIAA0319L, KIAA0513, KIAA1549, KIF21B, KIRREL1, KLF12, KLF7, KLF8, KLHL4, KMT2A, KMT2C, KMT5B,
KPNA3, KPNA6, KPNB1, KRR1, LANCL3, LASP1, LAYN, LCOR, LDLRAD4, LEP, LGR4, LHX4, LHX8, LIFR, LIMK2, LIN7A, LINC03040, LONRF2, LOX, LPCAT1, LRBA, LRP6, LRRC8B, LSAMP, LSM12,
LZTS3, MAGI2, MAGI3, MAL2, MAN2A2, MANEAL, MAP1B, MAP2K6, MAP2K7, MAP3K12, MAPK10, MAPK14, MAPK8IP3, MAPKAPK3, MAPT, MARCHF1, MARCHF5, MARCHF6, MARCHF7, MATN1, MBD5, MBNL2, MBOAT2, MDGA1, MDN1,
MED12L, MED13, MEF2C, MEIS2, MET, METTL8, MFHAS1, MICAL2, MIDN, MKNK2, MMP13, MN1, MOB1B, MSI1, MSI2, MSL2, MSN, MSTN, MTA3, MTURN, MUC19, MVB12B, MYCBP, MYCBP2, MYOCD,
MYT1, N4BP1, NAA15, NAA50, NACC2, NAP1L5, NAV1, NBEAL1, NCALD, NCAM1, NCAM2, NCOA1, NCOA3, NCOA5, NCS1, NEBL, NECAP1, NEK6, NEMP2, NEO1, NEUROD4, NEXMIF, NF1, NFASC, NFAT5,
NFX1, NGLY1, NKTR, NLK, NPTN, NPTXR, NR1D2, NR2C2, NR6A1, NRARP, NRAS, NRCAM, NRIP1, NRIP2, NSD1, NT5C1A, NTN1, NUP43, NXF1, OPA1, OPHN1, ORC6, OSBPL10, OSBPL11, OTULIN,
P2RY2, PAK6, PALS2, PAN3, PAPPA, PAPPA2, PAQR3, PATZ1, PAX6, PCDH10, PCGF3, PCNX1, PCYOX1, PDE10A, PDE3A, PDLIM2, PDLIM4, PDP2, PDPN, PDXK, PEAK1, PGAP1, PGM2L1, PHF13, PHF24,
PHF7, PHLPP2, PIGM, PIK3CA, PISD, PITPNM2, PKNOX2, PLAA, PLAG1, PLAGL2, PLEKHA2, PLEKHA6, PLPPR5, PLXND1, PMF1-BGLAP, POGLUT3, POLR3G, POU4F1, PPARGC1B, PPFIA2, PPIG, PPM1E, PPM1H, PPME1, PPP1R12A,
PPP3R1, PPP4C, PPP6R3, PRDM16, PRICKLE2, PRKAA2, PRKCH, PRKG1, PRR14L, PRRC2C, PSEN1, PSME3IP1, PTCHD1, PTCHD4, PTGDR, PTGFR, PTGFRN, PTGR3, PTPN9, PTPRJ, PTPRT, PTRH2, QKI, RAB11FIP1, RAB11FIP2,
RAB14, RAB33B, RAB39B, RAB3D, RAB4A, RAD54L2, RALGPS1, RARA, RASA2, RASGRF1, RASSF5, RBM12B, RC3H1, RCOR3, REPS2, RESF1, RET, RETREG3, RFX3, RGL2, RGPD3, RGPD4, RGPD8, RIMS3, RIMS4,
RIOK3, RLIM, RMI2, RMND5A, RND3, RNF111, RNF152, RNF19B, ROBO1, RORA, RP11-192H23.4, RP13-996F3.4, RP13-996F3.5, RPN1, RPP25, RTL10, RXRA, SALL4, SAMD10, SAMD4A, SAP30BP, SBF2, SBK1, SCAI, SCN3B,
SDC2, SEC31B, SEC62, SELENON, SEMA4F, SEMA6D, SEMA7A, SENP1, SEPTIN11, SEPTIN4, SEPTIN8, SERINC3, SERP1, SERTAD2, SERTAD3, SESN2, SESN3, SETD5, SETD7, SFPQ, SFRP1, SGMS1, SGPL1, SH2D3C, SHANK3,
SHC3, SHH, SHISA6, SHISAL1, SHROOM2, SIPA1L3, SIX1, SIX5, SKOR1, SLC16A7, SLC1A2, SLC20A1, SLC22A23, SLC24A2, SLC24A4, SLC25A16, SLC25A44, SLC27A1, SLC27A4, SLC30A7, SLC35A3, SLC38A4, SLC39A13, SLC49A4, SLC5A3,
SLC6A4, SLC6A6, SLC9A7, SLCO5A1, SLITRK3, SMAD2, SMCHD1, SMCR8, SMIM17, SNAI1, SNX11, SNX18, SOCS4, SORBS1, SOS1, SOX7, SOX8, SP6, SP7, SPATA13, SPATA2, SPHAR, SPINDOC, SPRING1, SPTLC2,
SPTY2D1, SREK1IP1, SRGAP2, SRGAP3, SRRM2, SSBP2, SSH1, SSX2IP, ST3GAL2, ST8SIA1, ST8SIA4, STAT1, STK10, STK32B, STK40, STMN2, STOX2, STRBP, STRN, STX6, STXBP6, SUB1, SULT4A1, SURF4, SUZ12,
SV2A, SYDE1, SYT1, SYT2, TAB2, TAOK1, TARDBP, TBC1D4, TBC1D8B, TBKBP1, TBP, TBR1, TBX4, TET1, TET3, TFAP2B, TGFBR1, TGFBR2, TGFBR3, TGIF2, THAP2, THRB, TIMM10, TM2D3, TMBIM6,
TMED5, TMEM121B, TMEM248, TMEM25, TMEM266, TMEM33, TMEM91, TMEM9B, TMTC2, TNFAIP3, TNIK, TNPO3, TOR1AIP1, TOX, TRABD2B, TRAF3, TRERF1, TRIM13, TRIM71, TRIP4, TRMT2A, TSLIG3A, TSPYL5, TTC39B, TTC9,
TXLNG, UBE2K, UBE2Q1, UBE2W, UBN2, UNC13C, UNC80, UQCC1, URGCP, USF3, USP31, USP42, USP49, VANGL1, VCAN, VCF1, VPS26B, VWDE, WASHC4, WDFY2, WDR37, WDR7, WDTC1, WIPF2, WNK1,
WNT2B, WNT3A, WWC1, XIAP, XPO1, YAP1, YES1, ZBTB10, ZBTB20, ZBTB3, ZBTB39, ZBTB8B, ZC3H12B, ZEB2, ZFAND3, ZFHX3, ZFHX4, ZFP1, ZFP36L2, ZKSCAN2, ZNF106, ZNF148, ZNF280C, ZNF385A, ZNF395,
ZNF516, ZNF618, ZNF704, ZNF783, ZNF827, ZNRD2, ZNRF2, ZRANB1, ZZZ3
